Organism: Homo sapiens
Source: Enrichr library Enrichr Users Contributed Lists 2020
Set type: gene lists contributed by users
Resource: https://maayanlab.cloud/Enrichr

Genes (239):
ABRACL, ACP5, ADA, ADAM19, ADGRE2, ADGRE5, ADH5, AKIP1, ANKRD10, ANKRD28, ANTXR2, ANXA2, ANXA2P2, ANXA4, AP1S1, ARHGEF6, ARL3, ARL4C, ARPC1B, ASB2, ATOX1, ATP2A3, ATXN10, BATF, BCL2L11,
C3AR1, CALHM2, CAPG, CAPN2, CAPNS1, CAST, CAT, CCDC107, CCL20, CCM2, CCNG2, CCR6, CD177, CD27, CD28, CD4, CD52, CD70, CD79B, CD82, CD99, CDKN2A, COMMD7, CORO1B, CPOX,
CPPED1, CREB3L2, CSF2, CTSA, CTSC, CTSD, CTSH, CTSL, CTSV, CUL9, CXCR6, DCPS, DDB2, DNPH1, DPP4, DYNLRB1, DYNLT1, ETHE1, EVL, FAM50B, FANK1, FAS, FKBP8, FLVCR2, FOXP3,
FURIN, GALM, GGT1, GGT2P, GGT3P, GGTLC1, GGTLC2, GGTLC3, GLO1, GMFG, GPR15, GPR25, GPR34, GPR68, GRAP2, GRN, GSTK1, GSTM1, GSTM5, GZMA, HDAC7, HLA-DQA1, HLA-DQA2, HLA-DRA, HLA-DRB1,
HLA-DRB3, HLA-DRB4, HLA-DRB5, HLF, HPGD, HTATIP2, ICOS, IDH1, IFI27, IFI27L1, IFI27L2, IFITM2, IFITM3, IFNAR2, IL17A, IL1R1, IL1R2, IL2RA, IL4R, INPP5D, INSIG1, IRF2, JAML, KCNN4, KLRB1,
KRT86, LAIR1, LAIR2, LAMTOR4, LAPTM4B, LAYN, LCK, LEPROT, LGALS1, LGALS3, LPCAT4, LRRN3, LTB, MACC1, MAP3K4, MAST4, MEI1, MICAL1, MIR4435-2HG, MMD, MPST, MRPL15, MRPS21, MSC, MT1X,
MT2A, NAAA, NBAS, NCF4, NDUFB3, NINJ2, NMRK1, NSMCE1, NUDT2, OAS1, OSTF1, PBX4, PCED1B, PDLIM4, PERP, PHLDA1, PHTF2, PKIG, PMM1, POLD4, POU2F2, PRDX3, PYCARD, RAB33A, RAC2,
RARG, RCSD1, REEP4, RGS10, RNASET2, RNF144B, RSU1, S100A11, S100A4, S100A6, SCP2, SFXN3, SIRPB1, SIRPG, SKA2, SKAP1, SKAP2, SLAMF1, SLC4A7, SLFN5, SMCO4, SMIM3, SNHG7, SOX4, SSH1,
STAM, SUMF2, SYNGR2, SYTL2, TBC1D4, TBC1D8, TBCB, THEM4, TMED8, TMEM14B, TMEM14C, TMEM14DP, TMEM14EP, TMPRSS3, TNFRSF18, TNFRSF25, TNFSF4, TPP1, TRAPPC1, TRAPPC6A, TRAV12-1, TRAV12-2, TRAV12-3, TRAV13-1, TRAV13-2,
TRAV17, TRB, TRBC1, TRBC2, TRBV13, TRBV4-1, TRBV4-2, TRBV4-3, TSPO, UCP2, UNC119, UXS1, VAMP5, ZNF282

Set: scc(gse123814)R/NR
Study: GSE123814
